Organism: Mus musculus
Source: Enrichr library Allen Brain Atlas
Set type: genes expressed above or below the brain average in a brain structure
Resource: http://www.brain-map.org/

Up-regulated or higher (301):
Ddx54, Samd7, Zbtb34, Sfrp4, Washc3, Galnt2, Efs, Rpa2, Lxn, Zc3h14, Plaat5, Plekhm1, Adam10, Bmp4, Usp13, Maf1, Elk3, Ift172, Fbf1, Igsf21, Mfsd11, Efhd2, Rnf151, Tbcd, Sfmbt1,
Ferd3l, Ros1, Ambra1, Siglecg, Ppef1, Gng12, Cxcr1, Wrap53, Gimap4, Snx5, Clec1b, Opn4, Esrp1, Slc17a5, Ints3, Gosr1, Trim56, Slx4, Hoxd8, Irf6, Zfp652, Marchf4, Nudt14, Rbck1, Wdr33,
Cnot4, Erap1, Bmp8a, Gpr61, Gmpr2, Entpd1, Man2b1, Rnf130, Birc2, Obi1, Txndc15, Usp10, C1ORF177, Hand1, Tsks, Slc10a7, Rbm39, Hic1, Cd68, Jag2, Rell1, Nmur2, Cyld, Ppwd1, Uimc1,
Castor2, Sh3gl3, ZNF280B, Mapk14, Stmn4, Mcm7, Dpy30, B3gat2, Cldn17, Sap18, Slc35a5, Cdk15, Lhfpl1, Brd7, C4ORF33, Vps37a, Samd4b, Ssh1, Akap1, MORC2, Camk1, Pcf11, Rhoj, Ncoa2, Gnpnat1,
Cd44, Naa16, Srp14, Ash1l, Tmem33, Ppp6c, Maco1, Ep300, Tgfb3, Hoxc11, Srms, Dbt, Ager, Gtpbp1, Sec22a, Aldh1b1, Spink5, Men1, Aven, Fam149b, Phgdh, Tfpt, Gmeb1, Eed, Slc1a2,
Foxn4, Anapc7, Hnrnpc, Timm8b, Gnb4, Irx6, Kel, Rab20, Nme4, Lrrc32, Gpr21, Spg7, Dennd1b, Ptrh2, Ubiad1, Fancg, Fetub, Gprin3, Yme1l1, Rxfp1, Osbp, Nanos2, Cldn8, Gdf5, Myo9b,
Ahrr, Casp4, Obscn, F7, Ckap2, Haus2, Tbc1d19, Plaur, Ubox5, Kat14, Aldh18a1, Llgl2, Stom, ZNF790, Nfatc3, E2f3, ZNF226, Ptcra, Podnl1, LOC728637, Bnip1, Ntf5, Ccdc138, Pop4, H13,
Dnaja1, Akirin1, Or2b11, Bmal2, Strc, Wnt9a, Slc30a4, Prpf39, Adgrg2, Bace1, Grpr, Tut1, Vangl1, Jam3, Cobll1, Mdfic, Angpt1, Rgs3, Cyp7a1, Angptl7, Tle4, Emd, Zfp512, Rpl7l1, Tsku,
Luzp2, Slc72a1, Patz1, Ccn2, C16ORF92, Atp13a1, Syngr1, Riok3, Fndc3a, Taf9, Spata24, Pot1a, Scn4a, ZNF648, Hoxa4, Or51i2, Tmem9, Smg7, Zcchc7, Usp24, Tbc1d24, Casp7, Chek2, Polr1d, Slc30a7,
Cldn9, Nop56, Eeig1, Mmadhc, Ppp1r10, Bysl, Dus4l, Polq, Ralgapa1, Agbl4, Cables1, Rbm14, Grp, Glis1, Ssr4, Pawr, Ddx25, Clk1, Spib, Eci2, Ccar1, Ppid, Adamts9, Os9, Syt13,
Rai14, Ndst1, Sdk2, Abtb1, Lima1, Pik3r5, Pex11a, Cav2, Sars2, Lmnb2, Nfyb, Polr3h, Crk, Lrwd1, Rbm19, Baz2a, Vkorc1l1, Lyar, Flywch2, Arid4b, Pdlim1, Chek1, Nap1l3, Gpkow, L3mbtl3,
Arhgap26, Polr1h, Zfp366, Btbd9, Fbrs, Yars2, S1pr3, Dnttip2, P2rx7, Coq4, Pik3ap1, Tmem247, Mkln1, Mamstr, P4ha3, Thsd7b, Adam17, Trpv6, Gimap8, C6ORF141, ISY1-RAB43, Tent2, Sec16a, Tbl1x, Ocrl,
Lrit2

Down-regulated or lower (300):
Nr3c1, Gtpbp10, C5ORF46, Fbxo28, Uqcrq, Pkd1l2, Capn9, Or1m1, Cmklr2, Plp2, Tchp, Ptx4, Fkbp9, Sycp2, Acmsd, Plce1, Zg16, Mtm1, Slc5a8, Dse, Them5, Slc34a1, Prkab1, Adgrb3, Nt5c3,
Tmem53, Arrdc2, Tmem45a, Fchsd1, Mtif3, Trim50, Apool, Trpv2, Esco2, Pdik1l, Fgf14, Rpl27, Ftcd, Hacl1, Tnip3, Aldh1l1, Hoxb13, Itgb3bp, Slc26a5, Cryba2, Cd247, Dhrs13, Gjb5, Slc35a3, Pcbd1,
Cela1, Pate2, Znrf4, Rsu1, Klk10, Tceal7, Rai1, Zfp263, Zdhhc19, Aldh1a2, KIAA0040, Synpo, Zswim5, Ctss, Pglyrp1, Cep63, Six6, OR51T1, Riok2, Idh2, GZMH, Krt36, Rab3il1, Unc13d, Serp1,
Tor1b, Rfc4, Or8i2, Tmem185b, Adam28, Pole3, Usp51, Krt4, Pax2, Ier3ip1, C9ORF9, Mapk6, Cyp51, Aldh16a1, Ptbp2, Slc30a10, Micall2, Gbp6, Gpr65, Sult6b1, Orai3, Tfap4, Impg2, Fars2, Crebzf,
Palb2, Col6a6, Tomm20, Rasip1, Dhrs9, Pcca, Slc25a15, Liph, Atad5, Asf1a, Ddx3x, Rnf216, Telo2, Zfp560, Eif6, Rab13, C1galt1, Hemgn, Cd5l, Cma1, Nfib, Enpp3, Ddx3y, Mbl2, Fpgs,
Lrrc23, Poc1b, Fam3b, Pcolce2, Tktl1, Myh13, Kirrel2, Hsd17b2, Cldn10, Amacr, Lrat, Antkmt, Adamdec1, Tmx1, Tead1, Lrrc20, Dgka, H1f8, Tmem17, Rnaseh2c, Lrrc30, Krcc1, Lamp2, Nckap5, Ythdf2,
Pla2r1, Loxl4, FAM127A, Trnt1, Oc90, Masp2, Klhl32, Igf2bp1, C20ORF141, Asb1, Cacna1c, Nfatc1, Otop3, Pabpc4, Ap2a1, Dlec1, Or51s1, Or52l1, Fblim1, Cpsf1, Ung, Cd86, Tifa, Il1b, Slc35e1,
Onecut1, Nlrp3, Ahsg, Haus4, LOC100129924, Lyzl4, Slc15a5, Cmpk2, Sh2d4a, Pttg1ip, Helq, Sall4, Hapln2, Tcl1, Gsto2, Tor1a, Gask1a, STRA13, Batf3, Teddm1a, Lrrc69, Napepld, Ostc, Rhoc, Gp1ba,
Flt1, Paqr6, Il13ra1, Ampd3, Pkia, Polr2b, Rpn2, Noto, Snupn, Fibp, Styxl1, C19ORF38, Fmn1, Adat1, Cfd, LOC101929327, Sardh, Golgb1, Adgre5, Mefv, Arl6, Mmp3, ZNF35, Sfr1, Rhbdd2,
Fgg, Calr3, Lysmd3, Glp1r, Mob3b, Klhl34, Haus1, Zfp687, Ufc1, Clca2, Nup58, Reep4, Isl2, Ly6g6d, Bmp6, Cdk5r1, Immp2l, C8ORF58, Glra1, Tmco1, Ccdc38, Tinagl1, Csf2ra, Slc5a9, Trim9,
Mtss1, Ms4a7, Gli1, Acy3, Zfp426, Ppp4r1, Tlr6, Axin1, Mrps11, Mthfd2, Mael, Ppargc1a, Dnmt3b, Rtl3, Mei4, Prss41, Trim31, Ankdd1b, Atp2c1, Krtdap, Slc9a8, Hes3, Sim1, Ccnb2, Ano1,
Cox16, Gng7, Fbxo36, Kyat1, Plaat1, Bpifa3, Ttpa, LOC102723903, Prrx2, Sfswap, Zfhx4, Zbtb49, Tas1r3, Slc39a2, Spmap2l, Lgals3bp, Slc28a2, Arrdc5, Tent5b, Sdc4, TAS2R60, Higd1a, Med8, Exosc1, Rpl12

Gene set: Temporal association areas, layer 6b
